Organism: Mus musculus
Source: DIANA-TarBase v9

Targets supported by qCLASH (1):
Tmem38b

microRNA: mmu-miR-467d-3p
